# PMC6961572-supp Gr.252601.119 Supplemental Table S2.xlsx-5 Genes With FW And GW PERs-Unnamed 1 MASTL

Organism: Homo sapiens
Source: Enrichr library Rummagene kinases
Set type: gene sets mined from supplementary tables of open-access papers
Resource: https://rummagene.com/

Genes (136):
- KRT10 (keratin 10)
- MEF2C (myocyte enhancer factor 2C)
- THRB (thyroid hormone receptor beta)
- FLI1 (Fli-1 proto-oncogene, ETS transcription factor)
- LMX1B (LIM homeobox transcription factor 1 beta)
- PHKA2 (phosphorylase kinase regulatory subunit alpha 2)
- MEIS2 (Meis homeobox 2)
- GRIN2A (glutamate ionotropic receptor NMDA type subunit 2A)
- HOXA13 (homeobox A13)
- NOD2 (nucleotide binding oligomerization domain containing 2)
- ZMIZ1 (zinc finger MIZ-type containing 1)
- PAX6 (paired box 6)
- KLF1 (KLF transcription factor 1)
- SATB2 (SATB homeobox 2)
- ACTN2 (actinin alpha 2)
- SPTA1 (spectrin alpha, erythrocytic 1)
- PDE3A (phosphodiesterase 3A)
- CCND2 (cyclin D2)
- NLRP3 (NLR family pyrin domain containing 3)
- EXT1 (exostosin glycosyltransferase 1)
- FLT4 (fms related receptor tyrosine kinase 4)
- PAX3 (paired box 3)
- PAX8 (paired box 8)
- KRT17 (keratin 17)
- PDE4D (phosphodiesterase 4D)
- CNNM4 (cyclin and CBS domain divalent metal cation transport mediator 4)
- COL10A1 (collagen type X alpha 1 chain)
- SLC4A1 (solute carrier family 4 member 1 (Diego blood group))
- KRT12 (keratin 12)
- TBL1X (transducin beta like 1 X-linked)
- KRT16 (keratin 16)
- CTNNB1 (catenin beta 1)
- SOX9 (SRY-box transcription factor 9)
- DHX30 (DExH-box helicase 30)
- MMP13 (matrix metallopeptidase 13)
- GATA3 (GATA binding protein 3)
- PPP2R1A (protein phosphatase 2 scaffold subunit Aalpha)
- PAX9 (paired box 9)
- SMARCC2 (SWI/SNF related BAF chromatin remodeling complex subunit C2)
- GLRA1 (glycine receptor alpha 1)
- TGFBI (transforming growth factor beta induced)
- DNAJB6 (DnaJ heat shock protein family (Hsp40) member B6)
- TBL1Y (transducin beta like 1 Y-linked)
- ZSWIM6 (zinc finger SWIM-type containing 6)
- ITGB3 (integrin subunit beta 3)
- SYT1 (synaptotagmin 1)
- BRAF (B-Raf proto-oncogene, serine/threonine kinase)
- KRT13 (keratin 13)
- RP1L1 (RP1 like 1)
- GLDN (gliomedin)
- FLNB (filamin B)
- MED13 (mediator complex subunit 13)
- NEUROD2 (neuronal differentiation 2)
- PPP2R5D (protein phosphatase 2 regulatory subunit B'delta)
- TGM2 (transglutaminase 2)
- GRIA4 (glutamate ionotropic receptor AMPA type subunit 4)
- SMARCA2 (SWI/SNF related BAF chromatin remodeling complex subunit ATPase 2)
- SCNN1B (sodium channel epithelial 1 subunit beta)
- SPECC1L (sperm antigen with calponin homology and coiled-coil domains 1 like)
- KCNQ3 (potassium voltage-gated channel subfamily Q member 3)
- BCL11A (BCL11 transcription factor A)
- MED13L (mediator complex subunit 13L)
- KIF2A (kinesin family member 2A)
- CACNA1E (calcium voltage-gated channel subunit alpha1 E)
- PACS2 (phosphofurin acidic cluster sorting protein 2)
- FLNA (filamin A)
- EPAS1 (endothelial PAS domain protein 1)
- IGSF10 (immunoglobulin superfamily member 10)
- AFF4 (ALF transcription elongation factor 4)
- GLUD2 (glutamate dehydrogenase 2)
- PDGFRA (platelet derived growth factor receptor alpha)
- FGFR3 (fibroblast growth factor receptor 3)
- KRT1 (keratin 1)
- KIF1A (kinesin family member 1A)
- CHD3 (chromodomain helicase DNA binding protein 3)
- NKX2-5 (NK2 homeobox 5)
- CREBBP (CREB binding lysine acetyltransferase)
- CHRNB1 (cholinergic receptor nicotinic beta 1 subunit)
- ATAD3A (ATPase family AAA domain containing 3A)
- RBPJ (recombination signal binding protein for immunoglobulin kappa J region)
- FLT3 (fms related receptor tyrosine kinase 3)
- KRT6B (keratin 6B)
- CSF1R (colony stimulating factor 1 receptor)
- ITPR1 (inositol 1,4,5-trisphosphate receptor type 1)
- CHN1 (chimerin 1)
- SNRPA (small nuclear ribonucleoprotein polypeptide A)
- KRT6A (keratin 6A)
- HECW2 (HECT, C2 and WW domain containing E3 ubiquitin protein ligase 2)
- YWHAG (tyrosine 3-monooxygenase/tryptophan 5-monooxygenase activation protein gamma)
- GFAP (glial fibrillary acidic protein)
- RHBDF2 (rhomboid 5 homolog 2)
- ATAD3B (ATPase family AAA domain containing 3B)
- NFKB2 (nuclear factor kappa B subunit 2)
- APP (amyloid beta precursor protein)
- ATAD3C (ATPase family AAA domain containing 3C)
- UBR1 (ubiquitin protein ligase E3 component n-recognin 1)
- SYT2 (synaptotagmin 2)
- MAFB (MAF bZIP transcription factor B)
- RAX (retina and anterior neural fold homeobox)
- HOXB13 (homeobox B13)
- RYR1 (ryanodine receptor 1)
- KRT14 (keratin 14)
- FLNC (filamin C)
- SPTLC2 (serine palmitoyltransferase long chain base subunit 2)
- PDYN (prodynorphin)
- MAP2K2 (mitogen-activated protein kinase kinase 2)
- PTDSS1 (phosphatidylserine synthase 1)
- KRT6C (keratin 6C)
- RUNX1 (RUNX family transcription factor 1)
- ACVR1 (activin A receptor type 1)
- VAMP2 (vesicle associated membrane protein 2)
- DMD (dystrophin)
- KIF5A (kinesin family member 5A)
- SOX10 (SRY-box transcription factor 10)
- RAC3 (Rac family small GTPase 3)
- ATP7A (ATPase copper transporting alpha)
- RNF13 (ring finger protein 13)
- TNNI2 (troponin I2, fast skeletal type)
- GLUD1 (glutamate dehydrogenase 1)
- HNRNPA1 (heterogeneous nuclear ribonucleoprotein A1)
- HNRNPA1L3 (heterogeneous nuclear ribonucleoprotein A1 like 3)
- SPAST (spastin)
- SNRNP200 (small nuclear ribonucleoprotein U5 subunit 200)
- HYCC1 (hyccin PI4KA lipid kinase complex subunit 1)
- TP63 (tumor protein p63)
- KRT5 (keratin 5)
- GABRB2 (gamma-aminobutyric acid type A receptor subunit beta2)
- KCNB1 (potassium voltage-gated channel subfamily B member 1)
- RAF1 (Raf-1 proto-oncogene, serine/threonine kinase)
- KRT86 (keratin 86)
- RUNX2 (RUNX family transcription factor 2)
- GNAI3 (G protein subunit alpha i3)
- HNRNPA1L2 (heterogeneous nuclear ribonucleoprotein A1 like 2)
- KRT2 (keratin 2)
- GAN (gigaxonin)
- SLFN14 (schlafen family member 14)

Study: PMC6961572
